COACH syndrome
Homo sapiens, Enrichr library Rare Diseases AutoRIF Gene Lists

Set type: genes associated with a disease
Resource: https://amp.pharm.mssm.edu/geneshot/

Genes (13):
- NPHP1 (nephrocystin 1)
- CC2D2A (coiled-coil and C2 domain containing 2A)
- TFPI (tissue factor pathway inhibitor)
- MAL (mal, T cell differentiation protein (MAL blood group))
- ANXA2 (annexin A2)
- IQCB1 (IQ motif containing B1)
- CEP290 (centrosomal protein 290)
- IFT140 (intraflagellar transport 140)
- NPHP4 (nephrocystin 4)
- SHH (sonic hedgehog signaling molecule)
- TMEM67 (transmembrane protein 67)
- RPGRIP1L (RPGRIP1 like)
- ITCH (itchy E3 ubiquitin protein ligase)
